Structure: ventral nerve cord primordium (part 3 of 3)
Species: Drosophila melanogaster
Database: Alliance of Genome Resources curated wild-type expression
Description: Primordium which is formed by the delamination of neuroblasts from the ventral neurogenic region. The first of five waves of delamination starts towards the end of embryonic stage 8. During stage 11, the mesectoderm loses contact with the outer surface and forms neuronal and glial precursors in the midline of this primordium.
Identifier: FBbt:00005554
Parent terms: is a developing embryonic structure; is a primordium; is a portion of tissue; is a ventral ectoderm derivative; part of extended germ band embryo

Genes expressed here, continued:
- Oatp33Eb: (embryonic stage 12, RNA in situ); (embryonic stage 11, RNA in situ)
- Obp99a (Odorant-binding protein 99a): (embryonic stage 12, RNA in situ); (embryonic stage 11, RNA in situ)
- Ocho (ocho): (embryonic stage 9, RNA in situ); (embryonic stage 10, RNA in situ)
- Odj: (embryonic stage 12, RNA in situ); (embryonic stage 11, RNA in situ)
- olf413: (embryonic stage 12, RNA in situ); (embryonic stage 9, RNA in situ); 2 more
- Oli (Olig family): (embryonic stage 11, RNA in situ); (embryonic stage 12, RNA in situ)
- onecut: (embryonic stage 12, RNA in situ); (embryonic stage 11, RNA in situ)
- Orc2: (embryonic stage 8, RNA in situ); (embryonic stage 7, RNA in situ); 4 more
- Orc4: (embryonic stage 10, RNA in situ); (embryonic stage 12, RNA in situ); 2 more
- Orc5 (Origin recognition complex subunit 5): (embryonic stage 9, RNA in situ); (embryonic stage 11, RNA in situ); 4 more
- Orc6: (embryonic stage 12, RNA in situ); (embryonic stage 10, RNA in situ); 2 more
- Orct: (embryonic stage 12, RNA in situ); (embryonic stage 11, RNA in situ)
- Orct2: (embryonic stage 12, RNA in situ); (embryonic stage 11, RNA in situ)
- orion: (embryonic stage 9, RNA in situ); (embryonic stage 11, RNA in situ); 4 more
- Ote: (embryonic stage 12, RNA in situ); (embryonic stage 11, RNA in situ)
- otp: (embryonic stage 12, RNA in situ); (embryonic stage 11, RNA in situ)
- p130CAS: (embryonic stage 11, RNA in situ); (embryonic stage 12, RNA in situ)
- p47 (p47): (embryonic stage 12, RNA in situ); (embryonic stage 11, RNA in situ)
- Pak: (embryonic stage 10, RNA in situ); (embryonic stage 11, RNA in situ); 2 more
- Pal1: (embryonic stage 12, RNA in situ); (embryonic stage 11, RNA in situ)
- pav: (embryonic stage 11, RNA in situ); (embryonic stage 12, RNA in situ); 2 more
- Pc: (embryonic stage 11, RNA in situ); (embryonic stage 12, RNA in situ)
- Pcl: (embryonic stage 11, RNA in situ); (embryonic stage 12, RNA in situ)
- PCNA: (embryonic stage 11, RNA in situ); (embryonic stage 9, RNA in situ); 2 more
- Pdcd4 (Programmed cell death 4): (embryonic stage 12, RNA in situ); (embryonic stage 9, RNA in situ); 2 more
- Pdk1: (embryonic stage 9, RNA in situ); (embryonic stage 10, RNA in situ); 2 more
- pdm2: (embryonic stage 11, RNA in situ); (embryonic stage 12, RNA in situ); 2 more
- Pen: (extended germ band stage, RNA in situ) PMID:7790349
- Pfrx: (embryonic stage 10, RNA in situ); (embryonic stage 9, RNA in situ); 2 more
- PH4alphaEFB (prolyl-4-hydroxylase-alpha EFB): (embryonic stage 12, RNA in situ); (embryonic stage 11, RNA in situ)
- Phs: (embryonic stage 12, RNA in situ); (embryonic stage 11, RNA in situ)
- phtm: (embryonic stage 10, RNA in situ); (embryonic stage 12, RNA in situ); 2 more
- phyl: (embryonic stage 11, RNA in situ); (embryonic stage 12, RNA in situ); 2 more
- Piezo: (embryonic stage 11, RNA in situ); (embryonic stage 9, RNA in situ); 2 more
- Pif1A: (embryonic stage 12, RNA in situ); (embryonic stage 11, RNA in situ)
- pim: (embryonic stage 11, RNA in situ); (embryonic stage 12, RNA in situ)
- Pino: (embryonic stage 7, RNA in situ); (embryonic stage 8, RNA in situ)
- Pis: (embryonic stage 12, RNA in situ); (embryonic stage 11, RNA in situ)
- pita (pita): (embryonic stage 9, RNA in situ); (embryonic stage 11, RNA in situ); 2 more
- Pitslre: (embryonic stage 11, RNA in situ); (embryonic stage 12, RNA in situ)
- Plap: (embryonic stage 11, RNA in situ); (embryonic stage 12, RNA in situ)
- pnt: (embryonic stage 11, RNA in situ); (embryonic stage 12, RNA in situ)
- Poc1: (embryonic stage 10, RNA in situ); (embryonic stage 12, RNA in situ); 2 more
- pod1: (embryonic stage 11, RNA in situ); (embryonic stage 12, RNA in situ); 2 more
- PolD1: (embryonic stage 8, RNA in situ); (embryonic stage 7, RNA in situ); 4 more
- PolE4: (embryonic stage 12, RNA in situ); (embryonic stage 11, RNA in situ)
- PolQ: (embryonic stage 11, RNA in situ); (embryonic stage 12, RNA in situ)
- Polr1E: (embryonic stage 8, RNA in situ); (embryonic stage 7, RNA in situ)
- Polr2B: (embryonic stage 11, RNA in situ); (embryonic stage 12, RNA in situ)
- Polr3I: (embryonic stage 12, RNA in situ); (embryonic stage 11, RNA in situ)
- polybromo: (embryonic stage 12, RNA in situ); (embryonic stage 11, RNA in situ)
- Pop2: (embryonic stage 9, RNA in situ); (embryonic stage 11, RNA in situ); 2 more
- porin: (embryonic stage 9, RNA in situ); (embryonic stage 11, RNA in situ); 2 more
- Poxm: (embryonic stage 11, RNA in situ); (embryonic stage 12, RNA in situ); 2 more
- PQBP1: (embryonic stage 11, RNA in situ); (embryonic stage 12, RNA in situ); 2 more
- Prdm13: (embryonic stage 11, RNA in situ); (embryonic stage 12, RNA in situ)
- prg: (embryonic stage 12, RNA in situ); (embryonic stage 11, RNA in situ)
- prod: (embryonic stage 12, RNA in situ); (embryonic stage 11, RNA in situ)
- pros: (embryonic stage 9, RNA in situ); (embryonic stage 12, RNA in situ); 2 more
- Prp16: (embryonic stage 12, RNA in situ); (embryonic stage 11, RNA in situ)
- Prp40: (embryonic stage 9, RNA in situ); (embryonic stage 11, RNA in situ); 2 more
- Psa: (embryonic stage 12, RNA in situ); (embryonic stage 11, RNA in situ)
- pths: (embryonic stage 12, RNA in situ); (embryonic stage 11, RNA in situ)
- Ptp61F: (embryonic stage 11, RNA in situ); (embryonic stage 9, RNA in situ); 2 more
- Ptp69D: (embryonic stage 11, RNA in situ); (embryonic stage 12, RNA in situ)
- Ptpmeg: (embryonic stage 10, RNA in situ); (embryonic stage 12, RNA in situ); 2 more
- Ptx1: (embryonic stage 11, RNA in situ); (embryonic stage 12, RNA in situ)
- pxb: (embryonic stage 11, RNA in situ); (embryonic stage 12, RNA in situ)
- pyd: (embryonic stage 7, RNA in situ); (embryonic stage 8, RNA in situ)
- pzg: (embryonic stage 12, RNA in situ); (embryonic stage 11, RNA in situ)
- qtc: (embryonic stage 11, RNA in situ); (embryonic stage 12, RNA in situ)
- rad50: (embryonic stage 8, RNA in situ); (embryonic stage 11, RNA in situ); 4 more
- Rad60: (embryonic stage 8, RNA in situ); (embryonic stage 12, RNA in situ); 4 more
- Raf: (embryonic stage 11, RNA in situ); (embryonic stage 12, RNA in situ)
- RalGPS: (embryonic stage 11, RNA in situ); (embryonic stage 12, RNA in situ)
- Ran: (embryonic stage 9, RNA in situ); (embryonic stage 10, RNA in situ); 4 more
- RanGAP: (embryonic stage 7, RNA in situ); (embryonic stage 10, RNA in situ); 4 more
- rau: (embryonic stage 10, RNA in situ); (embryonic stage 9, RNA in situ); 2 more
- Rbbp5: (embryonic stage 10, RNA in situ); (embryonic stage 11, RNA in situ); 2 more
- Rbf: (embryonic stage 11, RNA in situ); (embryonic stage 7, RNA in situ); 4 more
- Rbf2 (Retinoblastoma-family protein 2): (embryonic stage 12, RNA in situ); (embryonic stage 11, RNA in situ); 2 more
- Rca1: (embryonic stage 11, RNA in situ); (embryonic stage 12, RNA in situ)
- Rcc1: (embryonic stage 11, RNA in situ); (embryonic stage 8, RNA in situ); 4 more
- rdx: (embryonic stage 8, RNA in situ); (embryonic stage 9, RNA in situ); 4 more
- ReepA: (embryonic stage 10, RNA in situ); (embryonic stage 11, RNA in situ); 2 more
- REG: (embryonic stage 9, RNA in situ); (embryonic stage 10, RNA in situ)
- Reph: (embryonic stage 12, RNA in situ); (embryonic stage 11, RNA in situ)
- repo (reversed polarity): (embryonic stage 11, RNA in situ); (embryonic stage 12, RNA in situ)
- rept: (embryonic stage 9, RNA in situ); (embryonic stage 10, RNA in situ)
- REPTOR: (embryonic stage 8, RNA in situ); (embryonic stage 9, RNA in situ); 4 more
- REPTOR-BP: (embryonic stage 11, RNA in situ); (embryonic stage 12, RNA in situ)
- RfC4: (embryonic stage 11, RNA in situ); (embryonic stage 12, RNA in situ); 2 more
- Rga: (embryonic stage 10, RNA in situ); (embryonic stage 9, RNA in situ)
- Rho1: (embryonic stage 12, RNA in situ); (embryonic stage 11, RNA in situ)
- RhoGAP71E: (embryonic stage 12, RNA in situ); (embryonic stage 11, RNA in situ); 2 more
- RhoGEF3: (embryonic stage 12, RNA in situ); (embryonic stage 11, RNA in situ)
- RhoGEF4: (embryonic stage 9, RNA in situ); (embryonic stage 12, RNA in situ); 2 more
- RhoU: (embryonic stage 12, RNA in situ); (embryonic stage 7, RNA in situ); 4 more
- Rif1 (Rap1 interacting factor 1): (embryonic stage 12, RNA in situ); (embryonic stage 10, RNA in situ); 2 more
- rl: (embryonic stage 12, RNA in situ); (embryonic stage 11, RNA in situ)
- RNaseX25: (embryonic stage 11, RNA in situ); (embryonic stage 12, RNA in situ)
- rngo: (embryonic stage 10, RNA in situ); (embryonic stage 11, RNA in situ); 2 more
- Rnp4F: (embryonic stage 9, RNA in situ); (embryonic stage 12, RNA in situ); 2 more
- RnpS1: (embryonic stage 8, RNA in situ); (embryonic stage 10, RNA in situ); 2 more
- RnrL (Ribonucleoside diphosphate reductase large subunit): (embryonic stage 12, RNA in situ); (embryonic stage 11, RNA in situ)
- RnrS: (embryonic stage 11, RNA in situ); (embryonic stage 12, RNA in situ)
- Rop: (embryonic stage 11, RNA in situ); (embryonic stage 12, RNA in situ)
- row: (embryonic stage 8, RNA in situ); (embryonic stage 9, RNA in situ); 4 more
- Rox8 (Rox8): (embryonic stage 11, RNA in situ); (embryonic stage 12, RNA in situ)
- RPA1: (embryonic stage 7, RNA in situ); (embryonic stage 11, RNA in situ); 4 more
- RPA2: (embryonic stage 9, RNA in situ); (embryonic stage 11, RNA in situ); 4 more
- Rpn2: (embryonic stage 10, RNA in situ); (embryonic stage 11, RNA in situ); 2 more
- Rpn8: (embryonic stage 11, RNA in situ); (embryonic stage 12, RNA in situ)
- RpS12: (embryonic stage 11, RNA in situ); (embryonic stage 12, RNA in situ)
- Rrp1: (embryonic stage 12, RNA in situ); (embryonic stage 9, RNA in situ); 2 more
- Rsf1: (embryonic stage 11, RNA in situ); (embryonic stage 12, RNA in situ)
- rst: (embryonic stage 9, RNA in situ); (embryonic stage 10, RNA in situ); 2 more
- Rtel1: (embryonic stage 10, RNA in situ); (embryonic stage 11, RNA in situ); 2 more
- rump: (embryonic stage 9, RNA in situ); (embryonic stage 8, RNA in situ); 4 more
- run: (embryonic stage 11, RNA in situ); (embryonic stage 9, RNA in situ); 4 more
- rux: (embryonic stage 10, RNA in situ); (embryonic stage 11, RNA in situ); 2 more
- Rx (Retinal Homeobox): (embryonic stage 11, RNA in situ); (embryonic stage 12, RNA in situ)
- S: (embryonic stage 9, RNA in situ); (embryonic stage 12, RNA in situ); 2 more
- Sac1: (embryonic stage 12, RNA in situ); (embryonic stage 11, RNA in situ)
- salm: (embryonic stage 11, RNA in situ); (embryonic stage 12, RNA in situ)
- salr: (embryonic stage 12, RNA in situ); (embryonic stage 11, RNA in situ)
- Sap-r: (embryonic stage 12, RNA in situ); (embryonic stage 7, RNA in situ); 4 more
- sbb: (embryonic stage 12, RNA in situ); (embryonic stage 10, RNA in situ); 2 more
- sc: (embryonic stage 12, RNA in situ); (embryonic stage 10, RNA in situ); 2 more
- SC35: (embryonic stage 11, RNA in situ); (embryonic stage 12, RNA in situ)
- scaf6: (embryonic stage 12, RNA in situ); (embryonic stage 11, RNA in situ)
- Sce: (embryonic stage 13, immunohistochemistry) PMID:15147763; (embryonic stage 9, RNA in situ); 4 more
- schlank: (embryonic stage 12, RNA in situ); (embryonic stage 11, RNA in situ)
- Scr: (embryonic stage 9, RNA in situ); (embryonic stage 10, RNA in situ)
- scra: (embryonic stage 10, RNA in situ); (embryonic stage 11, RNA in situ); 2 more
- scrt: (embryonic stage 11, RNA in situ); (embryonic stage 12, RNA in situ); 2 more
- sd: (embryonic stage 10, RNA in situ); (embryonic stage 12, RNA in situ); 2 more
- Sdc: (embryonic stage 12, RNA in situ); (embryonic stage 11, RNA in situ); 2 more
- Sec13: (embryonic stage 11, RNA in situ); (embryonic stage 12, RNA in situ)
- SecS: (embryonic stage 12, RNA in situ); (embryonic stage 10, RNA in situ); 2 more
- Sema1a: (embryonic stage 9, RNA in situ); (embryonic stage 10, RNA in situ); 2 more
- Septin2: (embryonic stage 10, RNA in situ); (embryonic stage 12, RNA in situ); 2 more
- Septin4: (embryonic stage 11, RNA in situ); (embryonic stage 13, RNA in situ) PMID:18028112; 3 more
- seq: (embryonic stage 9, RNA in situ); (embryonic stage 12, RNA in situ); 4 more
- Set: (embryonic stage 11, RNA in situ); (embryonic stage 9, RNA in situ); 3 more
- Set8: (embryonic stage 10, RNA in situ); (embryonic stage 12, RNA in situ); 2 more
- SF2: (embryonic stage 11, RNA in situ); (embryonic stage 12, RNA in situ)
- Sf3b2: (embryonic stage 11, RNA in situ); (embryonic stage 10, RNA in situ); 2 more
- Sf3b5: (embryonic stage 12, RNA in situ); (embryonic stage 11, RNA in situ)
- Sf3b6: (embryonic stage 12, RNA in situ); (embryonic stage 10, RNA in situ); 2 more
- shep: (embryonic stage 11, RNA in situ); (embryonic stage 12, RNA in situ)
- sick: (embryonic stage 11, RNA in situ); (embryonic stage 12, RNA in situ)
- Sidpn: (embryonic stage 11, RNA in situ); (embryonic stage 12, RNA in situ)
- sip2: (embryonic stage 12, RNA in situ); (embryonic stage 8, RNA in situ); 4 more
- Sirup: (embryonic stage 9, RNA in situ); (embryonic stage 10, RNA in situ)
- Six4: (embryonic stage 11, RNA in situ); (embryonic stage 9, RNA in situ); 2 more
- siz (schizo): (embryonic stage 9, RNA in situ); (embryonic stage 11, RNA in situ); 2 more
- SKIP: (embryonic stage 11, RNA in situ); (embryonic stage 12, RNA in situ)
- sktl: (embryonic stage 10, RNA in situ); (embryonic stage 11, RNA in situ); 2 more
- Slbp: (embryonic stage 11, RNA in situ); (embryonic stage 12, RNA in situ); 2 more
- slmb: (embryonic stage 11, RNA in situ); (embryonic stage 12, RNA in situ)
- slp1: (embryonic stage 9, RNA in situ); (embryonic stage 10, RNA in situ); 2 more
- slp2: (embryonic stage 7, RNA in situ); (embryonic stage 9, RNA in situ); 2 more
- SMC2: (embryonic stage 11, RNA in situ); (embryonic stage 12, RNA in situ); 2 more
- SmD1: (embryonic stage 7, RNA in situ); (embryonic stage 11, RNA in situ); 4 more
- smg: (embryonic stage 9, RNA in situ); (embryonic stage 12, RNA in situ); 2 more
- Smg5: (embryonic stage 12, RNA in situ); (embryonic stage 11, RNA in situ)
- smid: (embryonic stage 12, RNA in situ); (embryonic stage 11, RNA in situ)
- sn: (embryonic stage 9, RNA in situ); (embryonic stage 12, RNA in situ); 2 more
- sna (snail): (embryonic stage 12, RNA in situ); (embryonic stage 11, RNA in situ); 2 more
- Snr1: (embryonic stage 12, RNA in situ); (embryonic stage 10, RNA in situ); 2 more
- snRNP-U1-70K: (embryonic stage 11, RNA in situ); (embryonic stage 12, RNA in situ)
- snRNP-U1-C: (embryonic stage 11, RNA in situ); (embryonic stage 12, RNA in situ)
- sob: (embryonic stage 8, RNA in situ); (embryonic stage 10, RNA in situ); 2 more
- sog: (embryonic stage 8, RNA in situ); (embryonic stage 7, RNA in situ); 2 more
- SoxN: (embryonic stage 10, immunohistochemistry) PMID:12183372; (embryonic stage 12, RNA in situ); 6 more
- SP1173: (embryonic stage 12, RNA in situ); (embryonic stage 11, RNA in situ)
- SP555: (embryonic stage 12, RNA in situ); (embryonic stage 11, RNA in situ)
- Spc105R: (embryonic stage 9, RNA in situ); (embryonic stage 11, RNA in situ); 2 more
- spd-2: (embryonic stage 10, RNA in situ); (embryonic stage 9, RNA in situ); 2 more
- spidey: (embryonic stage 12, RNA in situ); (embryonic stage 9, RNA in situ); 2 more
- spn-B: (embryonic stage 8, RNA in situ); (embryonic stage 9, RNA in situ); 4 more
- sqz: (embryonic stage 10, RNA in situ) PMID:15345045; (embryonic stage 12, RNA in situ); 2 more
- Sr-CII: (embryonic stage 12, RNA in situ); (embryonic stage 11, RNA in situ)
- Src64B: (embryonic stage 11, RNA in situ); (embryonic stage 12, RNA in situ)
- SRPK: (embryonic stage 9, RNA in situ); (embryonic stage 11, RNA in situ); 2 more
- Srrm234: (embryonic stage 10, RNA in situ); (embryonic stage 9, RNA in situ); 4 more
- Ssb-c31a: (embryonic stage 12, RNA in situ); (embryonic stage 11, RNA in situ)
- Ssdp: (embryonic stage 12, RNA in situ); (embryonic stage 10, RNA in situ); 2 more
- Ssrp: (embryonic stage 12, RNA in situ); (embryonic stage 11, RNA in situ)
- stan: (embryonic stage 12, RNA in situ); (embryonic stage 11, RNA in situ)
- stau: (embryonic stage 11, RNA in situ); (embryonic stage 9, RNA in situ); 2 more
- sti: (embryonic stage 12, RNA in situ); (embryonic stage 11, RNA in situ); 2 more
- Stt3B: (embryonic stage 12, RNA in situ); (embryonic stage 11, RNA in situ)
- Su(H): (embryonic stage 12, RNA in situ); (embryonic stage 11, RNA in situ)
- su(Hw) (suppressor of Hairy wing): (embryonic stage 9, RNA in situ); (embryonic stage 10, RNA in situ); 2 more
- Su(var)205: (embryonic stage 11, RNA in situ); (embryonic stage 12, RNA in situ)
- Su(var)3-7: (embryonic stage 10, RNA in situ); (embryonic stage 8, RNA in situ); 4 more
- Sulf1: (embryonic stage 8, RNA in situ); (embryonic stage 11, RNA in situ); 4 more
- svp: (embryonic stage 12, RNA in situ); (embryonic stage 10, RNA in situ); 2 more
- Taldo: (embryonic stage 12, immunohistochemistry) PMID:12459274
- Tao: (embryonic stage 12, RNA in situ); (embryonic stage 11, RNA in situ)
- tap: (embryonic stage 12, RNA in situ); (embryonic stage 9, RNA in situ); 2 more
- TBC1d7 (TBC1 domain family member 7): (embryonic stage 7, RNA in situ); (embryonic stage 12, RNA in situ); 2 more
- TBPH: (embryonic stage 9, RNA in situ); (embryonic stage 10, RNA in situ)
- Teh2: (embryonic stage 12, RNA in situ); (embryonic stage 11, RNA in situ)
- term: (embryonic stage 7, RNA in situ); (embryonic stage 8, RNA in situ)
- Tet: (embryonic stage 11, RNA in situ); (embryonic stage 12, RNA in situ); 2 more
- TfAP-2: (embryonic stage 11, RNA in situ); (embryonic stage 12, RNA in situ)
- TfIIA-S: (embryonic stage 9, RNA in situ); (embryonic stage 10, RNA in situ)
- TfIIFalpha: (embryonic stage 7, RNA in situ); (embryonic stage 8, RNA in situ)
- TfIIS: (embryonic stage 12, RNA in situ); (embryonic stage 11, RNA in situ)
- TH1: (embryonic stage 12, RNA in situ); (embryonic stage 11, RNA in situ)
- Thor: (embryonic stage 12, RNA in situ); (embryonic stage 11, RNA in situ); 2 more
- timeout: (embryonic stage 10, RNA in situ); (embryonic stage 7, RNA in situ); 4 more
- tkv: (embryonic stage 9, RNA in situ); (embryonic stage 10, RNA in situ)
- Tl: (embryonic stage 12, in situ reporter) PMID:7821222; (embryonic stage 10, in situ reporter) PMID:7821222; 4 more
- tmod: (embryonic stage 10, RNA in situ); (embryonic stage 8, RNA in situ); 2 more
- Tmtc3: (embryonic stage 12, RNA in situ); (embryonic stage 11, RNA in situ)
- Tmx3: (embryonic stage 12, RNA in situ); (embryonic stage 11, RNA in situ)
- tna: (embryonic stage 9, RNA in situ); (embryonic stage 10, RNA in situ); 2 more
- toc: (embryonic stage 12, RNA in situ); (embryonic stage 7, RNA in situ); 4 more
- Toll-6: (embryonic stage 11, RNA in situ); (embryonic stage 12, RNA in situ); 4 more
- Toll-7: (embryonic stage 12, RNA in situ); (embryonic stage 9, RNA in situ); 2 more
- tou: (embryonic stage 11, RNA in situ); (embryonic stage 12, RNA in situ)
- TP53INP: (embryonic stage 12, RNA in situ); (embryonic stage 11, RNA in situ); 2 more
- Traf4: (embryonic stage 12, RNA in situ); (embryonic stage 11, RNA in situ); 2 more
- tral: (embryonic stage 12, RNA in situ); (embryonic stage 11, RNA in situ)
- Trax: (embryonic stage 10, RNA in situ); (embryonic stage 12, RNA in situ); 2 more
- trbl (tribbles): (embryonic stage 8, RNA in situ); (embryonic stage 10, RNA in situ); 2 more
- Tre1: (embryonic stage 9, RNA in situ); (embryonic stage 12, RNA in situ); 4 more
- Trim9: (embryonic stage 12, RNA in situ); (embryonic stage 10, RNA in situ); 4 more
- trn: (embryonic stage 9, RNA in situ); (embryonic stage 8, RNA in situ); 4 more
- trx: (embryonic stage 11, RNA in situ); (embryonic stage 10, RNA in situ); 2 more
- Ts (Thymidylate synthase): (embryonic stage 8, RNA in situ); (embryonic stage 10, RNA in situ); 4 more
- tsh: (embryonic stage 12, RNA in situ); (embryonic stage 11, RNA in situ)
- Tsp42Ee: (embryonic stage 11, RNA in situ); (embryonic stage 12, RNA in situ)
- ttk: (embryonic stage 13, immunohistochemistry) PMID:11641231; (embryonic stage 11, immunohistochemistry) PMID:11641231; 3 more
- TTLL4B: (embryonic stage 11, RNA in situ); (embryonic stage 12, RNA in situ)
- TTLL5: (embryonic stage 11, RNA in situ); (embryonic stage 12, RNA in situ)
- tup: (embryonic stage 12, RNA in situ); (embryonic stage 9, RNA in situ); 2 more
- TwdlT: (embryonic stage 12, RNA in situ); (embryonic stage 11, RNA in situ)
- twit: (embryonic stage 15, RNA in situ) PMID:22467519
- Uba1: (embryonic stage 10, RNA in situ); (embryonic stage 12, RNA in situ); 2 more
- Uba2: (embryonic stage 12, RNA in situ); (embryonic stage 11, RNA in situ)
- Ubc2: (embryonic stage 11, RNA in situ); (embryonic stage 9, RNA in situ); 2 more
- Ubx: (embryonic stage 12, RNA in situ); (embryonic stage 9, RNA in situ); 2 more
- unpg: (embryonic stage 12, RNA in situ); (embryonic stage 11, RNA in situ)
- Unr: (embryonic stage 11, RNA in situ); (embryonic stage 12, RNA in situ)
- Usp5 (Ubiquitin specific protease 5): (embryonic stage 12, RNA in situ); (embryonic stage 11, RNA in situ)
- uzip: (embryonic stage 11, RNA in situ); (embryonic stage 12, RNA in situ)
- vap: (embryonic stage 9, RNA in situ); (embryonic stage 10, RNA in situ)
- Vav: (embryonic stage 11, RNA in situ); (embryonic stage 12, RNA in situ)
- Vha68-1: (embryonic stage 12, RNA in situ); (embryonic stage 11, RNA in situ)
- VhaAC45RP: (embryonic stage 12, RNA in situ); (embryonic stage 11, RNA in situ)
- vnd: (embryonic stage 11, RNA in situ); (embryonic stage 7, RNA in situ); 4 more
- vtd: (embryonic stage 12, RNA in situ); (embryonic stage 11, RNA in situ)
- wac: (embryonic stage 10, RNA in situ); (embryonic stage 11, RNA in situ); 2 more
- wde: (embryonic stage 8, RNA in situ); (embryonic stage 10, RNA in situ); 4 more
- wdn: (embryonic stage 11, RNA in situ); (embryonic stage 9, RNA in situ); 2 more
- Wdr82 (WD repeat domain 82): (embryonic stage 11, RNA in situ); (embryonic stage 9, RNA in situ); 2 more
- wech: (embryonic stage 12, RNA in situ); (embryonic stage 11, RNA in situ); 2 more
- wg: (embryonic stage 9, RNA in situ); (embryonic stage 10, RNA in situ); 2 more
- wit: (embryonic stage 11, RNA in situ) PMID:11856529; (embryonic stage 12, RNA in situ) PMID:11856529; 4 more
- wls: (embryonic stage 9, RNA in situ); (embryonic stage 12, RNA in situ); 2 more
- wnd: (embryonic stage 8, RNA in situ); (embryonic stage 9, RNA in situ); 4 more
- Wnt4: (embryonic stage 8, RNA in situ); (embryonic stage 7, RNA in situ); 2 more
- wor: (embryonic stage 11, RNA in situ); (embryonic stage 12, RNA in situ); 2 more
- WRNexo: (embryonic stage 11, RNA in situ); (embryonic stage 7, RNA in situ); 4 more
- wwk: (embryonic stage 12, RNA in situ); (embryonic stage 11, RNA in situ)
- x16: (embryonic stage 11, RNA in situ); (embryonic stage 10, RNA in situ); 2 more
- XNP: (embryonic stage 12, RNA in situ); (embryonic stage 10, RNA in situ); 2 more
- yem: (embryonic stage 10, RNA in situ); (embryonic stage 9, RNA in situ); 2 more
- yin: (embryonic stage 10, RNA in situ); (embryonic stage 11, RNA in situ); 4 more
- ZAP3 (ZAP3): (embryonic stage 12, RNA in situ); (embryonic stage 10, RNA in situ); 2 more
- zf30C: (embryonic stage 9, RNA in situ); (embryonic stage 11, RNA in situ); 2 more
- zfh1: (embryonic stage 11, RNA in situ); (embryonic stage 9, RNA in situ); 2 more
- zfh2 (Zn finger homeodomain 2): (embryonic stage 11, RNA in situ); (embryonic stage 7, RNA in situ); 4 more
- Zn72D: (embryonic stage 8, RNA in situ); (embryonic stage 7, RNA in situ); 2 more
- Zw10: (embryonic stage 10, RNA in situ); (embryonic stage 9, RNA in situ)
